# multidendritic neuron

Organism: Drosophila melanogaster
Source: Alliance of Genome Resources curated wild-type expression

Sensory neuron of the peripheral nervous system that has multiple dendrites (Bodmer and Jan, 1987).

Genes expressed here (28):
- RluA-1 (RluA pseudouridine synthase 1): (embryonic stage 16, immunohistochemistry) PMID:21671225
- Rtca (RNA 3'-terminal phosphate cyclase): (larval stage, immunohistochemistry) PMID:25961792
- l(3)12E7 (lethal (3) 12E7): (dorsal closure stage, in situ reporter) PMID:28305845; (embryonic stage 16, in situ reporter) PMID:28305845; 6 more
- cpo (couch potato): (third instar larval stage, in situ reporter)
- Nrt (Neurotactin): (embryonic stage, immunohistochemistry) PMID:9491984
- ppk (pickpocket): (third instar larval stage, in situ reporter) PMID:22343891; (embryonic stage 17, northern) PMID:9425162; 5 more
- pain (painless): (adult stage, in situ reporter); (third instar larval stage, in situ reporter) PMID:23107101
- ImpL2 (Ecdysone-inducible gene L2): (embryonic stage 17, immunohistochemistry) PMID:8306886; (embryonic stage 16, immunohistochemistry) PMID:8306886
- robo1 (roundabout 1): (embryonic stage, immunohistochemistry) PMID:12526771
- smid (smallminded): (third instar larval stage, in situ reporter) PMID:12885565
- SK (small conductance calcium-activated potassium channel): (third instar larval stage, in situ reporter) PMID:30231996
- drl (derailed): (embryonic stage 16, in situ reporter) PMID:8016099; (embryonic stage 15, in situ reporter) PMID:8016099
- Gr28a (Gustatory receptor 28a): (third instar larval stage, in situ reporter) PMID:30086130
- Gr28b (Gustatory receptor 28b): (adult stage, in situ reporter) PMID:18067151; (third instar larval stage, in situ reporter) PMID:30086130
- anon-47Aa (anon-47Aa): (embryonic stage 13, in situ reporter) PMID:28305845; (embryonic stage 14, in situ reporter) PMID:28305845; 3 more
- l(3)B7-3-32 (lethal (3) B7-3-32): (embryonic stage 17, in situ reporter) PMID:28305845; (embryonic stage 16, in situ reporter) PMID:28305845; 2 more
- Ip6k (Inositol hexakisphosphate kinase): (third instar larval stage, in situ reporter)
- Eaat2 (Excitatory amino acid transporter 2): (third instar larval stage, in situ reporter) PMID:21484805
- l(3)B3-3-21 (lethal (3) B3-3-21): (embryonic stage 12, in situ reporter) PMID:28305845; (embryonic stage 14, in situ reporter) PMID:28305845; 6 more
- l(3)E7-3-58 (lethal (3) E7-3-58): (dorsal closure stage, in situ reporter) PMID:28305845; (embryonic stage 16, in situ reporter) PMID:28305845; 6 more
- scrt (scratch): (embryonic stage 17, in situ reporter) PMID:28305845; (embryonic stage 13, in situ reporter) PMID:28305845; 5 more
- G9a (G9a): (third instar larval stage, immunohistochemistry) PMID:21245904
- CheB42a (Chemosensory protein B 42a): (third instar larval stage, in situ reporter) PMID:17190802
- kay (kayak): (embryonic stage 15, northern) PMID:2116361
- wech (wech): (embryonic stage 16, RNA in situ) PMID:18069688
- betaTub56D (beta-Tubulin at 56D): (third instar larval stage, in situ reporter)
- l(3)9D4 (lethal (3) 9D4): (embryonic stage 12, in situ reporter) PMID:28305845; (embryonic stage 17, in situ reporter) PMID:28305845; 5 more
- lov (jim lovell): (embryonic stage 15, immunohistochemistry) PMID:23620738

Further genes annotated to more specific terms (74):
- 5-HT1B (5-hydroxytryptamine (serotonin) receptor 1B)
- ab (abrupt)
- abd-A (abdominal A)
- Abd-B (Abdominal B)
- AdoR (Adenosine receptor)
- bdwf (bedwarfed)
- bon (bonus)
- brat (brain tumor)
- brm (brahma)
- bun (bunched)
- CG15203 (uncharacterized protein)
- ChAT (Choline acetyltransferase)
- Cirl (Calcium-independent receptor for alpha-latrotoxin)
- ct (cut)
- dar1 (dendritic arbor reduction 1)
- dimm (dimmed)
- elav (embryonic lethal abnormal vision)
- en (engrailed)
- esn (espinas)
- Fas2 (Fasciclin 2)
- fs(1)h (female sterile (1) homeotic)
- futsch (futsch)
- GABA-B-R1 (metabotropic GABA-B receptor subtype 1)
- GABA-B-R2 (metabotropic GABA-B receptor subtype 2)
- gcm (glial cells missing)
- Gr22b (Gustatory receptor 22b)
- Gr32a (Gustatory receptor 32a)
- Gr33a (Gustatory receptor 33a)
- Gr39a (Gustatory receptor 39a)
- Gr39b (Gustatory receptor 39b)
- Gr59a (Gustatory receptor 59a)
- Gr59d (Gustatory receptor 59d)
- Gr5a (Gustatory receptor 5a)
- Gr61a (Gustatory receptor 61a)
- Gr64c (Gustatory receptor 64c)
- Gr64e (Gustatory receptor 64e)
- Gr66a (Gustatory receptor 66a)
- Gr89a (Gustatory receptor 89a)
- Gr93a (Gustatory receptor 93a)
- heca (headcase)
- homer (homer)
- Ir56a (Ionotropic receptor 56a)
- Ir76b (Ionotropic receptor 76b)
- kn (knot)
- lola (longitudinals lacking)
- mbl (muscleblind)
- Mical (Molecule interacting with CasL)
- nanos (nanos)
- nompC (no mechanoreceptor potential C)
- nub (nubbin)
- path (pathetic)
- pdm2 (POU domain protein 2)
- pdm3 (pou domain motif 3)
- Piezo (piezo)
- ppk26 (pickpocket 26)
- repo (reversed polarity)
- Ret (Ret oncogene)
- Rh6 (Rhodopsin 6)
- RluA-2 (RluA pseudouridine synthase 2)
- Rop (Ras opposite)
- shep (alan shepard)
- side-VI (sidestep VI)
- sli (slit)
- sn (singed)
- ss (spineless)
- subdued (subdued)
- Ten-m (Tenascin major)
- Tmc (Transmembrane channel-like)
- tor (torso)
- Trim9 (Tripartite motif containing 9)
- trio (trio)
- TrpA1 (Transient receptor potential cation channel A1)
- tutl (turtle)
- Ubx (Ultrabithorax)

Identifier: FBbt:00005209
Synonyms: md neuron; type II neuron; type II-SN
Parent terms: is a sensory neuron; is a PNS neuron; part of peripheral nervous system
Child terms with annotated genes: multidendritic dendrite (1); bipolar dendrite neuron (25); dendritic arborizing neuron (49); adult multidendritic neuron (21); larval multidendritic neuron (62)
